Organism: Homo sapiens
Source: Harmonizome dataset DepMap CRISPR Gene Dependency
Set type: cell line
Association: gene-cell line associations by sensitivity of cell line to gene knockdown
Measurement: relative cell proliferation

Genes (953):
RARRES1 PRKX FABP12 ARHGAP25 HYAL1 SFRP4 GPR15LG ADGRG5 MAGEB10 GPC3 ZNF609 UCHL1 PITPNA MCCC1 RBL2 IKBKE CDK5R1 LY6E MOB3C IDI2 CXCL14 FAM241B LOXHD1 KHNYN APMAP
MAS1L MID1 SOX14 MYO19 GPBAR1 SLC22A3 FKTN CDIP1 TRIM35 ACTN4 RAB39A BTBD6 PGCKA1 CHRM2 SLC6A16 RAB29 RC3H2 MFAP5 TMEM278 IL17A PRSS22 GPR150 AVPI1 FOXO4 RFXANK
CPT1C TMEM52 ANGPTL6 DIPK1B NKX3-2 CATSPERD CFAP36 ZNF14 STK11IP GMPR2 PYCR1 TRIP11 THEMIS2 MTTP SLC25A23 TCEANC2 DNAH11 CFAP119 KCTD2 ARL3 MYLK DLEU7 OGFOD1 MXD4 SLC34A3
RAD54L CHCHD6 TNIP2 RRBP1 GRIN3B COQ8A HSD11B1L RASL10B RCHY1 FBXL19 DALRD3 SLC26A5 ITGB1BP2 H1-1 KRTAP20-2 ARRDC1 SPMIP6 PLSCR4 ITGAM FAM111B ACSM4 C2orf72 CABYR PPARD FSTL4
NAXE NDRG2 TSSK6 GPATCH11 IL1R2 GMPPA POMC RTN4RL2 ZNF836 TIGD5 XKR4 TSPAN4 TLL1 OVCA2 OR1F1 ZNF692 NUDT22 CES3 RAB37 CHRNA10 PCDHGB4 C8G GNAT1 AGTR2 ITIH6
CLDN20 ST6GAL1 DENND1C C6orf120 REEP6 THAP4 CSNK1D VAMP1 C17orf75 FTMT CYP4A22 ORAI3 C3orf18 SERPINA1 DPY19L1 YPEL4 NTN3 HKDC1 POMGNT2 DPH7 ALKBH7 MRM1 TOR4A SAFB2 TRABD2A
ANXA10 ACBD6 PNPLA2 PSMB10 TRANK1 DGKH SLPI TTC9C AVPR1B HM13 TOP1MT CIMIP6 CHLSN RTL8C CCR8 MACROD1 NAP1L5 RAB11B GPR55 PMS2 TMEM109 CSKMT DCHS1 ZNF541 SLC25A20
CAPS GPX2 FNDC1 TUBAL3 OGFRL1 GABRD MS4A8 C1S RASGEF1A NPY2R PGBDF COL4A5 DCUN1D4 RWDD2A ELL3 ATP6V1B1 RFX2 FGFBP2 PRR32 MYRIP SLC23A1 HIF3A SLC25A24 CLPSL2 CATSPERE
CRB3 MRAS C19orf38 USP42 HEATR9 KIRREL3 ACP4 ITIH4 SMTN SLC26A7 MELK ZAR1 MTMR11 NFATC4 AP3S2 TPST1 PALLD MADD ADAM33 TMEM179B SLC67A1 EXOC3L4 LIX1L SPMAP2L FAM47C
EDEM3 CD320 TULP1 TMEM240 FAM135A CYTL1 ARMC8 SLC27A3 RHOBTB1 OLAH TAF15 ZNF630 GOLGA4 FAM222B NXPH1 HOXA6 CD28 OR56A1 ZRANB3 ZNF608 ZNF835 APOA5 SCX ARFGAP2 USP2
FBN3 PNLIPRP1 PRR29 FBXO45 LECT2 S100A2 MAP1LC3A TNFSF14 EIF4EBP3 MAPT RUSF1 NAALADL1 MYLK2 OR10W1 TMED7 GBA1 IQCF5 SRPX2 FITM1 SAGE1 FCHSD1 OR52A5 RPS6KA5 NPC2 IQCN
PFKFB2 SH3TC1 PDE6C PLEKHA7 DUSP28 PLCD1 KIF27 REX1BD CALML6 SIGLEC5 CELSR3 TMEM178A MEGF8 NMRK2 GATD3 CCNP SSTR3 LTBR IFNB1 HTR1A SLA GABRG2 BRI3BP KCNRG ASL
TMOD4 RHOT1 ALDH1A3 SEBOX GUCY2F CHRNA9 GUCY1A2 SLC39A13 ZNF639 P2RY11 LPIN3 FAM162A SLC9B2 THEM5 METTL27 FAM177A1 GAS2L2 CMSS1 SLC17A9 NPFF C1QTNF7 PLEKHF1 MVP RXFP4 TCFL5
IQCJ LYPD2 SLITRK3 SAMD15 CORIN ZBTB49 ZIC4 RNPEP NRARP CDH18 CETP CIMAP1A CFAP418 FUS ANKRD22 TNFRSF10B DENND11 CCDC14 NAA80 SCUBE1 H1-5 HMOX2 KCTD4 MTUS1 GLG1
PDHX KLF12 EXOC3L1 VPS37C NTS VPS33B IDH2 S100PBP LRCH3 DPF3 XXYLT1 DGKA VPS13C REEP1 SURF2 NUMBL RAP1GAP HABP4 LIMD2 TDRD1 TRIM10 ASPG MGAT2 GSX2 RO60
NQO2 CLDN9 LCE3B CNGA2 YIPF2 CAPN5 PAX8 CEP250 DNAH10 SLC22A11 MORN4 VEGFB DORIP1 POLN DENND1B ADGRB1 SLC26A6 GRIA3 GPS2 HMGCS2 PDF IZUMO3 IGFBP2 SERINC4 KLK12
TMEM82 CYP26B1 BCKDK NT5C2 CCL4 ESCO1 EVC2 MEX3A NTF3 FDXACB1 ALKBH4 RNF166 KBTBD13 KLHL9 SPANXN5 RNF17 HEYL TMEM223 NACAD SELENOH ARHGEF37 PSG5 DNAJC5 SLCO5A1 GLS2
SLC28A2 LY6G6C ANKRD16 CABP5 THTPA CPSF7 MIF4GD MXD3 ZNF821 AFP QRFPR CCDC27 PALM3 FAM186B SERF2 HDGF ALDH8A1 ANKRD53 DEFB121 SMG9 RHPN1 TXNDC2 LYN SLC52A1 ABHD14B
OTOG NIM1K NRGN SLC2A6 TTC7B RASIP1 SERP2 NBR1 ZC3HAV1 MKS1 PRKN OTULIN TNS3 CRK NIPAL3 C11orf52 GNRHR DDR2 AADACL4 ARPC5 WBP2 MOBP RAB25 UBE2D2 KRTAP20-3
PARD3 CRHR2 NECTIN2 TMEM69 CAPG ERCC8 TTLL2 CCNL2 KRABD2 KLK7 ATRN FKBP2 TMEM130 OGFOD2 MMD2 APBB3 INHBA IKZF4 CCDC70 DEFB118 MBD5 C5orf34 KCNK7 C5orf24 BLMH
UBR3 PLEKHA4 OR51B4 GDPD1 E2F4 ANKS1A CFC1B TPM3 SYNE1 ANKRD40 ZNF17 OR8H2 CDK18 MFSD11 ARMC6 CNNM1 MGAT3 C1QTNF9B ARF5 RRAS ASB18 LCN2 STAU1 GFUS C2CD4D
CCR5 SH3RF2 SNX22 PRSS27 TEX9 CTXN1 NELL1 NCK2 METTL2B GALNT6 RAD23A MYO3A PLEKHG5 CHRNE TSEN15 MTURN NLRC4 TLE2 CKLF PDLIM4 AP1M1 DPP7 FBXO46 WIF1 PUS10
ZNF502 CD70 NCOA6 TARBP1 C6orf58 C3AR1 MUC1 SFTPD FAM3B HNF1B PRRG3 SERINC3 MUC4 ANXA6 GDF1 SLC6A17 CCT6B RTP3 ZBED4 IZUMO2 SYTL3 FCGR3B NLGN2 PTGIS ENAM
SLC35E2B MMAA ADM5 GRAMD2A CST1 BACE2 CRELD2 TTC39B ZNF225 RASSF3 PLAAT2 CIMIP2B DPY19L4 RPTN ARHGEF11 DNAAF2 RGS9BP TRPM5 TAP2 PLSCR5 HENMT1 TSSC4 CD68 PAMR1 TOR1AIP2
ASAP1 SQSTM1 NKX2-3 REG4 PRKAB2 TM6SF2 NCKAP5 VRK3 MXI1 PLEC THBD CDKL5 RNF214 BICDL2 CUTA GPR162 TOM1 IL12B ZNF696 FAAP20 RMC1 GALK1 TSTD1 ESRRA FADS2
SIAH3 PYGM SLC25A41 ASTN2 TCHH MKNK1 AQP1 SLC22A5 CYP1B1 ABCA13 ACOT7 FN3K CDR2L CDH24 OPN4 METTL22 AQP10 C2orf78 L2HGDH TRAF4 USP30 CDC42SE1 MANSC1 CMTM7 CYP27B1
SMIM1 NWD2 APOC2 OR4B1 DHTKD1 XYLB NXPE1 POFUT3 DUOX1 PCSK7 RBM12B C16orf95 CXCR6 CLCN4 TGFBR3L TM7SF2 SACK1E MAP6D1 RAB17 CLN5 NWD1 GJD2 ZMYM2 SLC25A15 LONP2
WHRN LYLDT1 NANP PRSS3 ARLN TP53I3 C20orf141 RNF181 EPN2 PLCXD2 C1QL4 RBBP9 FGF17 TSPAN16 GRXCR1 NUP62CL VPS13A ZBTB48 CCL28 B3GNT1 SLC38A10 FA2H AKTIP UBXN1 EVA1B
LTB4R2 IMPACT TLX3 MAGIX BDH2 DAPP1 ARHGEF9 TMEM47 CCDC180 SYPL2 MMRN2 ZNF385A IFT54 SMIM8 PIGB ARHGEF16 RTN4 TSPAN17 OR6S1 PHYH EFR3B SCGB1D2 SIPA1 GGNBP2 HAX1
CLEC12B OR1E1 INA RIBC1 MGLL FCRL1 BAD OR13G1 GYS2 RPL41 RAB5B NAPEPLD CNOT12 SVIP DLL3 TXNDC15 SH3BP5L KMT5B ENDOV KRTAP15-1 ADAMTS5 POGZ RETREG2 EIF2AK2 PIGW
DNAJB7 ETFA SLC38A11 ZC3H10 YIF1A DISC1 KLHL1 ATP2C2 TMSB15A GNMT MCTP1 GUSB OGFOD3 ZNRF1 NUDT12 PAXX TRIM68 EPS15L1 PHACTR2 ABHD3 TRIM44 SLC25A10 MSRB2 EEPD1 GSAP
PRAF2 SH3PXD2B WNT5B KCTD14 CERS4 SRRM2 UTP14C CYP2U1 HABP2 FBXO9 LTB OSGEPL1 NAT2 PRICKLE3 ARVCF AMZ1 CHRFAM7A TRPC3 LRRC74A IMMP2L RNF114 ACER2 P2RY6 CLC APOL5
PILRA LRRC4B KCNA1 NMU CFB CCNB1IP1 ZC3H11D TNXB PGPEP1 B3GNT6 EEF2K SLC22A7 ELOVL3 LIPH FRS3 ANGPTL4 RABL2B WDR89 CTBP2 CLTB PRR7 RAG2 UGT1A1 TXNDC16 SECTM1
FOXS1 BAAT GPR137C PI4K2A SOS1 ALPP PRMT3 GAN CCL26 RAG1 CCDC88B CACNA1B PHF7 DTX4 RRP36 ANKFY1 DRC2 GNB2 NUSAP1 DMP1 CPEB1 ARHGAP27 LRRC71 NUCB1 SMIM18
HS3ST6 TGM3 MYDGF NAV2 NUDT6 TACSTD2 CLPS NTAN1 SIGLEC9 ANKRD23 UHMK1 SP7 PTGR2 FBXO4 AMELX ADAMTSL4 SFRP5 ZNF2 HEPACAM SRSF12 RTN4RL1 APBA3 SLC16A9 CALML3 DUOXA1
OR13C5 ITGA6 VAT1 NUP42 GRID2IP LONRF1 NT5DC3 GATD1 IP6K2 BET1L RANBP3 ZNF419 ZCWPW2 TST GIGYF1 QTRT2 RAB24 GHRL LRRC19 F2RL3 ZNF687 TESPA1 IL38 TSLIG3C GPSM3
TM9SF3 DDX60L TNFRSF10C UBALD1 AFF4 KRT28 TBXT LNP1 SMYD1 FMNL2 ARHGAP4 OSBPL2 CACNB3 RFPL2 VSIG10 SPINK5 LSAMP S100A11 AKR1C4 GXYLT2 ERI3 FGF10 KDM1B HAPLN2 NRBP2
BMP1 RPS6KA2 ADAMTS14 ILDR1 ADAMTS13 PIR ARFIP2 FAHD2A OR52B2 TPM1 CRISPLD1 RNF38 OMP SLC2A11 EFNA4 FOXJ2 CCDC117 PIF1 SMIM11 CYB5D2 ZBTB39 KIAA2013 DCUN1D2 SEMA4D C8orf88
SLC32A1 ATP13A1 DCSTAMP

Gene list: CAKI1
Link: https://depmap.org/portal/cell_line/ACH-000433
